# DNA-binding transcription factor activity

Organism: Xenopus laevis
Source: Gene Ontology annotations
Aspect: molecular function
Evidence codes: IDA direct assay; IEA electronic annotation; IMP mutant phenotype; IPI physical interaction; ISS sequence or structural similarity; NAS non-traceable author statement

A transcription regulator activity that modulates transcription of gene sets via selective and non-covalent binding to a specific double-stranded genomic DNA sequence (sometimes referred to as a motif) within a cis-regulatory region. Regulatory regions include promoters (proximal and distal) and enhancers. Genes are transcriptional units, and include bacterial operons.

Genes annotated directly (30):
- vegt.L (vegt protein L homeolog): enables, IDA PMID:9012531; IEA
- tbx5.L (T-box 5 L homeolog): enables, IMP PMID:20858598; IEA
- foxj1.L (forkhead box J1 L homeolog): enables, NAS PMID:14986136; NAS PMID:15656969; IEA
- foxk2.L (forkhead box K2 L homeolog): enables, NAS PMID:15656969; IEA; ISS
- foxd4l1.2.L (forkhead box D4 like 1, gene 2 L homeolog): enables, NAS PMID:15656969; IEA
- foxd2.S (forkhead box D2 S homeolog): enables, NAS PMID:15656969; IEA
- shox2.L (SHOX homeobox 2 L homeolog): enables, IMP PMID:20858598
- sox12.S (SRY-box 12 S homeolog): enables, NAS PMID:12890561
- foxd4l1.S (forkhead box D4 like 1, gene 1 S homeolog): enables, NAS PMID:15656969; IEA
- rfx2.S (regulatory factor X2 S homeolog): enables, IDA PMID:24424412; IEA
- e2f4.S (E2F transcription factor 4 S homeolog): enables, IMP PMID:24934224
- foxe3.L (forkhead box E3 L homeolog): enables, NAS PMID:15656969; IEA
- foxg1.L (forkhead box G1 L homeolog): enables, NAS PMID:15656969; IEA
- foxa4.L (forkhead box A4 L homeolog): enables, NAS PMID:15656969; IEA
- foxc2.L (forkhead box C2 L homeolog): enables, NAS PMID:15656969; IEA; ISS
- tcf3.L (transcription factor 3 L homeolog): enables, IDA PMID:16434966
- rfx2.L (regulatory factor X2 L homeolog): enables, IPI (has input ribc2.L) PMID:24424412; IEA
- foxf1.S (forkhead box F1 S homeolog): enables, NAS PMID:15656969; IEA
- foxa1.L (forkhead box A1 L homeolog): enables, NAS PMID:15656969; IEA
- tbpl2.L (TATA-box binding protein like 2 L homeolog): enables, IDA PMID:15345743
- foxa4.S (forkhead box A4 S homeolog): enables, NAS PMID:15656969; IEA
- foxb1.S (forkhead box B1 S homeolog): enables, NAS PMID:15656969; IEA
- tbx1.S (T-box 1 S homeolog): enables, IDA PMID:22354841; IEA
- foxj1.S (forkhead box J1 S homeolog): enables, NAS PMID:14986136; NAS PMID:15656969; IEA
- tal1.S (T-cell acute lymphocytic leukemia 1 S homeolog): enables, NAS PMID:9636076
- foxf1.L (forkhead box F1 L homeolog): enables, NAS PMID:15656969; IEA
- foxc2.S (forkhead box C2 S homeolog): enables, NAS PMID:15656969; IEA; ISS
- foxb2.S (forkhead box B2 S homeolog): enables, NAS PMID:15656969; IEA
- foxa1.S (forkhead box A1 S homeolog): enables, NAS PMID:15656969; IEA
- dkk1.L (dickkopf WNT signaling pathway inhibitor 1 L homeolog): enables, IMP PMID:20858598

Genes annotated directly: enables, IEA (573):
ahr.L, ahr.S, ar.L, arnt.L, arnt.S, arnt2.L, arnt2.S, ascl1.S, ascl2.S, atf1.L, atf1.S, atf2.L, atf2.S, atf3.L, atf3.S, atf4.L, atf4.S, atf5.2.S, atf6.L, atf6.S, atf6b.L, atf6b.S, atf7.L, atf7.S, atoh8.L,
atoh8.S, bach1.L, bach2.L, bach2.S, batf.S, batf3.L, batf3.S, bmal1.L, bmal1.S, carf.L, cebpa.L, cebpa.S, cebpb.L, cebpb.S, cebpd.L, cebpd.S, cebpe.L, cebpe.S, cebpg.L, cebpg.S, clock.L, clock.S, coe3l.L, creb1.L, creb1.S,
creb3.S, creb3l1.L, creb3l1.S, creb3l2.L, creb3l2.S, creb3l4.L, creb3l4.S, creb5.L, creb5.S, crebl2.L, crebl2.S, crebrf.L, crebrf.S, crem.L, crem.S, crx.L, crx.S, dbp.S, ddit3.L, e2f7.L, e2f7.S, e2f8.L, ebf1.S, ebf2.L, ebf2.S,
ebf3.L, ebf3.S, egr3.L, egr3.S, ehf.S, elf1.L, elf1.S, elf2.L, elf2.S, elf3.L, elf3.S, elf5.L, elf5.S, elf5l.L, elk1.L, elk1.S, elk3.L, elk3.S, elk4.L, elk4.S, eomes.L, eomes.S, epas1.L, epas1.S, erf.S,
erfl.L, erfl.S, erg.L, erg.S, esr1.L, esr1.S, esr2.L, esrra.L, esrra.S, esrrg.L, esrrg.S, esrrgr.L, ets1.L, ets2.L, ets2.S, etv1.S, etv2.L, etv2.S, etv3.L, etv3.S, etv4.L, etv6.L, etv6.S, fli1.L, fli1.S,
fli1b.L, fli1b.S, fos.L, fos.S, fosb.L, fosb.S, fosl1.L, fosl1.S, fosl2.L, fosl2.S, foxa2.L, foxa2.S, foxb1.L, foxb2.L, foxc1.S, foxd1.L, foxd1.S, foxd2.L, foxd3.L, foxd3.S, foxd4l1.L, foxe1.L, foxe1.S, foxe3.S, foxf2.S,
foxh1.2.L, foxh1.L, foxi1.L, foxi1.S, foxi2.L, foxi2.S, foxi3.2.L, foxi3.2.S, foxi3.L, foxi3.S, foxj1.2.L, foxj1.2.S, foxj2.L, foxj2.S, foxj3.L, foxj3.S, foxk2.S, foxl1.L, foxl1.S, foxl2.L, foxl2.S, foxn1.S, foxn2.L, foxn2.S, foxn3.L,
foxn3.S, foxn4.L, foxn4.S, foxo1.L, foxo1.S, foxo3.S, foxo4.L, foxo4.S, foxo6.L, foxo6.S, foxp1.L, foxp1.S, foxp2.L, foxp2.S, foxp3.L, foxp4.S, foxq1.L, foxq1.S, foxr1.L, gabpa.L, gabpa.S, gata1.L, gata1.S, gata2.L, gata3.L,
gata3.S, gata4.L, gata4.S, gata5.L, gata5.S, gata6.L, gata6.S, grhl1.L, grhl1.S, grhl2.L, grhl2.S, grhl3.L, grhl3.S, gsx1.L, gsx1.S, gsx2.L, gsx2.S, hbox10.S, hif1a.L, hif1a.S, hinfp.L, hlf.L, hlf.S, hnf4a.L, hnf4a.S,
hnf4b.L, hnf4b.S, hnf4g.L, hnf4g.S, hoxa1.L, hoxa1.S, hoxa2.L, hoxa2.S, hoxa3.L, hoxa3.S, hoxa5.L, hoxa5.S, hoxa7.L, hoxa7.S, hoxb1.L, hoxb1.S, hoxb2.S, hoxb4.S, hoxb5.S, hoxb6.L, hoxb6.S, hoxb7.L, hoxb7.S, hoxb8.L, hoxb8.S,
hoxc3.L, hoxc3.S, hoxc4.L, hoxc4.S, hoxc5.L, hoxc6.L, hoxc6.S, hoxd1.L, hoxd1.S, hoxd3.L, hoxd3.S, hoxd4.L, hoxd8.L, hoxd8.S, hsf1.S, hsf2.2.L, hsf2.L, hsf4.L, hsf4.S, ikzf1.S, insm1.S, insm2.L, irf1.L, irf1.S, irf10.L,
irf2.L, irf2.S, irf3.L, irf3.S, irf4.S, irf5.L, irf5.S, irf6.2.L, irf6.S, irf7.L, irf8.L, irf8.S, irf9.L, irf9.S, jun.L, jun.S, junb.L, junb.S, jund.2.S, jund.L, jund.S, klf15.L, klf15.S, klf7.L, maf.L,
maf.S, mafa.L, mafa.S, mafb.L, mafb.S, maff.L, maff.S, mafg.L, mafk.L, meox2.S, mesp2.L, mesp2.S, mespa.L, mespa.S, mespb.L, mespb.S, mga.L, mnt.L, mnt.S, msgn1.L, msgn1.S, myc.L, myc.S, mycl.L, mycl.S,
mycn.L, mycn.S, myrf.L, nfat5.L, nfat5.S, nfatc1.L, nfatc1.S, nfatc2.L, nfatc2.S, nfatc3.L, nfatc3.S, nfatc4.L, nfatc4.S, nfe2.L, nfe2.S, nfe2l1.L, nfe2l1.S, nfe2l2.L, nfe2l2.S, nfe2l3.L, nfe2l3.S, nfia.S, nfib.L, nfil3.L, nfil3.S,
nfil3l.L, nfil3l.S, nfix.S, nfkb1.L, nfkb1.S, nfkb2.L, nfkb2.S, nfx1.S, nfxl1.L, nfya.S, nkx2-1.L, nkx2-4.L, nkx2-4.S, npas2.L, nr1d1.L, nr1d2.L, nr1d2.S, nr1h2.L, nr1h2.S, nr1h4.L, nr1h5.L, nr1h5.S, nr1i2.L, nr1i2.S, nr1i3.L,
nr2c1.L, nr2c1.S, nr2c2.S, nr2e1.L, nr2e1.S, nr2e3.S, nr2f1.L, nr2f1.S, nr2f2.L, nr2f2.S, nr2f5.S, nr2f6.L, nr2f6.S, nr3c1.L, nr3c1.S, nr3c2.L, nr3c2.S, nr4a1.L, nr4a1.S, nr4a2.L, nr4a2.S, nr5a1.L, nr5a2.S, nr6a1.L, nr6a1.S,
nrf1.L, nrf1.S, nrl.L, nrl.S, olig2.L, otx1.L, otx1.S, otx2.L, otx2.S, pbx1.L, pbx1.S, pbx2.L, pbx2.S, pbx3.L, pbx3.S, pdx1.L, pdx1.S, pgr.L, pgr.S, pitx1.L, pitx2.S, pitx3.L, pou2f1.L, pou2f1.S, pou2f2.L,
pou2f2.S, pou2f3.L, pou2f3.S, pou3f1.L, pou3f2.L, pou3f2.S, pou3f3.S, pou3f4.L, pou4f1.L, pou4f2.L, pou4f2.S, pou4f3.L, pou4f4.L, pou4f4.S, pou5f3.2.L, pou5f3.2.S, pou5f3.3.L, pou5f3.3.S, pou5f3.L, pou5f3.S, pou6f1.L, pou6f2.L, ppara.L, ppara.S, ppard.S,
pparg.L, prdm1.L, prdm1.S, rara.L, rara.S, rarb.L, rarb.S, rarg.L, rarg.S, rbpj.L, rbpj.S, rel.L, rel.S, rela.L, rela.S, relb.L, relb.S, rfx1.L, rfx1.S, rfx3.L, rfx3.S, rfx4.L, rfx4.S, rfx5.S, rfx6.L,
rfx7.L, rfx7.S, rora.L, rora.S, rorb.2.L, rorb.L, rreb1.L, rreb1.S, runx1.S, runx2.L, runx3.L, runx3.S, rxra.L, rxra.S, rxrb.L, rxrb.S, rxrg.L, satb1.L, satb1.S, satb2.S, sim1.L, sim1.S, sim2.L, sim2.S, spdef.S,
spi1.L, spi1.S, spib.L, spib.S, spic.S, stat1.L, stat1.S, stat2.L, stat2.S, stat4.L, stat5b.S, stat6.L, stat6.S, tbx15.L, tbx18.L, tbx18.S, tbx2.L, tbx2.S, tbx20.L, tbx21.L, tbx22.L, tbx22.S, tbx3.L, tbx3.S, tbx4.L,
tbx4.S, tbx5.S, tbxt.2.S, tbxt.L, tbxt.S, tead1.S, tead2.L, tead2.S, tef.S, tfap2a.L, tfap2a.S, tfap2b.S, tfap2c.L, tfap2e.L, tfap2e.S, tfcp2.L, tfcp2l1.L, tfcp2l1.S, thap1.L, thap1.S, thibz.L, thibz.S, thra.L, thra.S, thrb.L,
thrb.S, tlx1.L, tlx3.L, tlx3.S, tp53.L, tp63.L, tp63.S, tp73.L, tp73.S, trps1.L, trps1.S, ubp1.L, ubp1.S, usf2.L, usf2.S, vdr.L, vdr.S, vegt.S, xbp1.L, zeb1.L, zeb1.S, znf341.L, znf865.L

Genes annotated directly: enables, IEA; ISS (13):
ascl1.L, batf.L, ets1.S, foxc1.L, foxm1.S, foxo3.L, insm1.L, meox2.L, runx1.L, stat3.2.L, stat3.L, tbx1.L, tfap2b.L

Genes annotated directly: enables, ISS (14):
egr1.L, egr1.S, gli3.L, hnf1b.S, lbx1.L, lhx1.L, lmx1b.S, pax5.L, sox10.L, srf.L, zgpat.L, zic1.S, zic2.L, zic2.S

Further genes annotated to more specific terms (261):
alx1.L, alx1.S, alx4.L, alx4.S, arx.L, arx.S, barhl1.L, barhl1.S, barhl2.L, barhl2.S, barx1.L, barx1.S, barx2.L, bcl6.L, bcl6.S, bix1.2.S, bix1.3.L, bix1.3.S, bix1.L, bix1.S, bsx.L, bsx.S, cc2d1a.L, cc2d1b.L, cc2d1b.S,
cdx1.L, cdx1.S, cdx2.L, cdx2.S, cdx4.L, cdx4.S, cux1.L, cux1.S, cux2.L, cux2.S, dbx1.L, dbx1.S, dbx2.L, dlx2.L, dlx2.S, dlx3.L, dlx3.S, dlx4.L, dlx4.S, dlx5.L, dlx5.S, dlx6.L, dlx6.S, dmbx1.L, dmbx1.S,
drgx.L, drgx.S, duxa.L, emx1.L, emx1.S, emx1l.L, emx1l.S, emx2.L, emx2.S, en1.L, en1.S, en2.L, en2.S, evx1.L, evx1.S, evx2.L, gbx1.S, gbx2.2.L, gbx2.2.S, gbx2.L, gbx2.S, gcm1.L, gcm1.S, gcm2.L, gcm2.S,
gli1.S, gsc.L, gsc.S, gsc2.S, hesx1.L, hesx1.S, hhex.L, hhex.S, hlx.L, hlx.S, hmx2.S, hmx3.L, hmx3.S, hoxa10.L, hoxa10.S, hoxa11.S, hoxa13.L, hoxa13.S, hoxa9.L, hoxa9.S, hoxb3.S, hoxb9.S, hoxc10.L, hoxc10.S, hoxc11.L,
hoxc11.S, hoxc12.L, hoxc12.S, hoxc13.L, hoxc13.S, hoxc9.L, hoxc9.S, hoxd10.L, hoxd10.S, hoxd11.L, hoxd13.L, hoxd13.S, hoxd9.L, hoxd9.S, irx1.L, irx1.S, irx2.L, irx2.S, irx3.L, irx3.S, irx4.L, irx4.S, irx5.L, irx5.S, isl1.S,
isl2.L, isl2.S, lbx1.S, lhx1.S, lhx2.L, lhx2.S, lhx3.L, lhx3.S, lhx4.L, lhx4.S, lhx5.L, lhx5.S, lhx8.L, lhx8.S, lhx9.L, lhx9.S, lmx1a.L, lmx1a.S, lmx1b.L, maz.L, maz.S, mef2c.L, mef2c.S, mix1.L, mix1.S,
mixer.L, mixer.S, mkx.L, mkx.S, mnx1.L, mnx1.S, msx1.L, msx1.S, msx2.L, msx2.S, mybl1.L, myod1.L, myod1.S, nfyb.L, nfyb.S, nhlh1.L, nhlh1.S, nkx1-1.L, nkx1-1.S, nkx1-2.L, nkx1-2.S, nkx2-2.L, nkx2-2.S, nkx2-3.L, nkx2-3.S,
nkx2-5.L, nkx2-5.S, nkx2-6.L, nkx2-6.S, nkx2-8.L, nkx3-1.L, nkx3-1.S, nkx3-2.L, nkx3-2.S, nkx3-3.L, nkx3-3.S, nkx6-1.L, nkx6-2.L, nkx6-2.S, nkx6-3.L, nkx6-3.S, not.L, not.S, otp.L, otp.S, pax3.L, pax3.S, pax6.L, pax6.S, pax7.L,
pax7.S, phox2a.S, phox2b.L, phox2b.S, prrx1.L, prrx1.S, prrx2.L, prrx2.S, purb.L, purb.S, rax.L, rax.S, rax2.L, rax2.S, rorc.L, sebox.L, six1.L, six1.S, six2.L, six2.S, six4.S, smad2.L, sox11.L, sox11.S, sox12.L,
sox4.L, sox4.S, srf.S, tal1.L, tcf21.L, twist1.L, twist1.S, usf1.S, vax1.L, vax1.S, vax2.L, vax2.S, ventx1.2.L, ventx1.2.S, ventx1.L, ventx1.S, ventx2.2.L, ventx2.2.S, ventx2.L, ventx2.S, ventx3.2.L, ventx3.2.S, vezf1.L, vezf1.S, vsx1.L,
vsx1.S, vsx2.L, zeb2.S, zfhx2.L, zfhx3.L, zfhx3.S, znf281.L, znf281.S, znf652.L, znf652.S, znf750.L

Identifier: GO:0003700
Synonyms: DNA binding transcription factor activity; gene-specific transcription factor activity; sequence-specific DNA binding transcription factor activity
Parent terms: is a transcription regulator activity
Child terms with annotated genes: DNA-binding transcription factor activity, RNA polymerase II-specific (453); DNA-binding transcription activator activity (28); DNA-binding transcription repressor activity (15); ligand-modulated transcription factor activity (59)
